Set: protein localization to microtubule (GO:0035372)
Species: Drosophila melanogaster
Database: FlyEnrichr library GO Biological Process GeneRIF
Set type: genes linked to the term through PubMed papers that mention both

Genes (14):
Apc2, aPKC, baz, brat, Khc, Klp10A, osk, par-1, pav, pins, shot, tau, Tm1, tum
